resistance to chemicals: decreased (pyridoxatin)
Saccharomyces cerevisiae S288C, Saccharomyces Genome Database phenotype annotations

Parent terms: is a resistance to chemicals: decreased

Genes whose perturbation gives this phenotype (1):
- YKU70 (ATP-dependent DNA helicase YKU70): null, heterozygous diploid, systematic mutation set PMID:24360837
